Gene set: Familial Dilated Cardiomyopathy
Species: Homo sapiens
Database: Harmonizome dataset DisGeNET Gene-Disease Associations
Link: https://www.disgenet.org/browser/0/1/0/C0340427
Set type: disease
Association: gene-disease associations curated from genetic association studies
Measurement: genetic association by data aggregation from genome-wide association and other genetic association studies

Genes (80):
ABCC9 ACTB ACTC1 ACTN2 ANKRD1 APP BAG3 BCAP31 CALD1 CAP2 CASZ1 CHRM2 CNTN3 CRYAB CSRP3 DES DMD DOLK DSG2 ERBIN FHL2 FKTN FLNC GATA4 GATA5
GATA6 GATAD1 GJA1 HAND2 HSP90AA1 HSPA1B KCNJ12 LAG3 LAMA1 LAMA4 LDB3 LMNA MEF2A MEOX1 MYBPC3 MYEF2 MYH6 MYH7 MYL12A MYL12B MYL2 MYLK MYLK3 MYOG MYPN
NEBL NEXN NKX2-5 PDLIM7 PLN PPCS PPIF PRDM16 PSEN1 PSEN2 RAF1 RBM20 REN SCN5A SDHA SGCD SOX9 SRA1 TAF1A TAFAZZIN TCAP TMPO TNNC1 TNNI3 TNNT2
TPM1 TRIT1 TTN TXNRD2 VCL
